Phenotype: increased tongue size
Species: Mus musculus
Database: Mouse Genome Informatics, Mammalian Phenotype annotations of single-gene genotypes
Description: greater size the mobile mass of muscular tissue and surrounding epithelial tissue occupying the cavity of the mouth and forming part of the floor
Identifier: MP:0009906
Synonyms: enlarged tongue; macroglossia; megaglossia
Parent terms: is a abnormal tongue morphology

Genes whose perturbation gives this phenotype (3):
- Fgf9 (fibroblast growth factor 9): Fgf9<tm1.2Zqch>/Fgf9<tm1.2Zqch> PMID:33959039
- Ryk (receptor-like tyrosine kinase): Ryk<tm1Stac>/Ryk<tm1Stac> PMID:10932185
- Sptbn1 (spectrin beta, non-erythrocytic 1): Sptbn1<tm1Mish>/Sptbn1<+> PMID:20739274
